Organism: Homo sapiens
Source: Harmonizome dataset CTD Gene-Chemical Interactions
Set type: chemical
Association: gene-chemical associations by manual literature curation
Measurement: association by literature curation

Genes (8):
- GSTM2 (glutathione S-transferase mu 2)
- NFE2L2 (NFE2 like bZIP transcription factor 2)
- NQO1 (NAD(P)H quinone dehydrogenase 1)
- GCLC (glutamate-cysteine ligase catalytic subunit)
- GSTM1 (glutathione S-transferase mu 1)
- GSTA1 (glutathione S-transferase alpha 1)
- GSTA3 (glutathione S-transferase alpha 3)
- GSTA2 (glutathione S-transferase alpha 2)

Gene list: Glucosinolates
Link: http://ctdbase.org/detail.go?type=chem&acc=D005961
